Organism: Homo sapiens
Source: Harmonizome dataset HMDB Metabolites of Enzymes
Set type: metabolite
Association: protein-metabolite associations by manual literature curation
Measurement: association by literature curation

Genes (34):
MTTP, PNPLA3, P4HB, MOGAT1, CES1, LIPG, PLB1, LIPF, APOA1, PNLIPRP1, DGAT2, LIPC, APOB, CPT1B, CPT2, LIPA, MOGAT2, APOC3, PNLIP, APOA5, CPT1A, CEL, DGAT1, CD36, APOE,
MGLL, APOA4, LPL, CETP, PNPLA4, SLC27A1, PNLIPRP2, LIPE, MOGAT3

Set: TG(14:0/20:4(8Z,11Z,14Z,17Z)/20:2n6)
Link: http://www.hmdb.ca/metabolites/HMDB42828
